Organism: Homo sapiens
Source: MSigDB 2026.2.Hs, Human Phenotype Ontology

Members (76):
ADGRG1, AP2M1, ARID2, ASAH1, BAIAP2, CACNB4, CHD2, CILK1, CLCN2, CNKSR2, CNTNAP2, COQ5, COX8A, CPLX1, CRELD1, CTCF, DDX59, DNM1L, EFHC1, ELFN1, EXOC8, FBXL4, GABRA1, GABRA5, GABRD,
GABRG2, GAD1, GRIN2A, GTF3C3, GTPBP2, GYS1, INPP4A, IREB2, JKAMP, JRK, KCNMA1, KCNQ3, KLHL20, LAMB1, LGI1, MAST3, MCCC1, MDGA2, MED16, MOCS3, MSL2, NARS1, NEXMIF, PCDH19, PCYT2,
PGBD5, POGZ, PTPMT1, PURA, SCN1A, SCN1B, SCN2A, SCN8A, SCN9A, SEPSECS, SLC2A1, SLC32A1, SLC4A10, SLC6A1, SLC9A6, SYNGAP1, TBC1D24, TMX2, TSEN15, TSEN2, TSEN34, TSEN54, UBE3A, UGGT1, UNC13A,
VPS53

Set: HP_BILATERAL_TONIC_CLONIC_SEIZURE_WITH_GENERALIZED_ONSET
Bilateral tonic-clonic seizure with generalized onset. A bilateral tonic-clonic seizure with generalized onset is a type of bilateral tonic-clonic seizure characterized by generalized onset; these seizures rapidly engage networks in both hemispheres at the start of the seizure. [PMID:20196795, PMID:28276060, PMID:28276064, PMID:6790275]
Exact source: HP:0025190
